congenital heart disease
Homo sapiens, Harmonizome dataset DISEASES Curated Gene-Disease Association Evidence Scores

OMIM mapping confirmed by DO. [SN]. (Human Disease Ontology, DOID_1682)

Set type: disease
Association: gene-disease associations by integrating evidence from manual literature curation
Measurement: association by literature curation

Genes (8):
- GATA4 (GATA binding protein 4)
- NKX2-5 (NK2 homeobox 5)
- GATA6 (GATA binding protein 6)
- CITED2 (Cbp/p300 interacting transactivator with ED-rich tail 2)
- ACTC1 (actin alpha cardiac muscle 1)
- MYH6 (myosin heavy chain 6)
- TBX20 (T-box transcription factor 20)
- TLL1 (tolloid like 1)
